heme A synthase activity
Dictyostelium discoideum, Gene Ontology annotations

Catalysis of the reaction: Fe(II)-heme o + 2 acceptor + H2O = Fe(II)-heme a + 2 acceptor-H2. The conversion of heme o to heme a occcurs by two successive hydroxylations of the methyl group at C8 using water as the oxygen source. The first hydroxylation forms heme i, the second hydroxylation results in an unstable dihydroxymethyl group, which spontaneously dehydrates, resulting in the formyl group of heme A.

Identifier: GO:0120547
Parent terms: is a oxidoreductase activity, acting on CH or CH2 groups
Aspect: molecular function
Evidence codes: IBA biological aspect of ancestor; IEA electronic annotation

Genes annotated directly (1):
- coxA (cytochrome c oxidase assembly protein): enables, IEA; IBA
